# denticle row 2

Organism: Drosophila melanogaster
Source: FlyBase phenotype annotations (phenotypic class, or the anatomical structure affected)

Second most-anterior row of denticles in the ventral denticle belt.

Genes whose perturbation gives this phenotype (7):
- wg (wingless): wg<PE2.hs.Tag:HA> PMID:9367428; wg<PE2.hs> PMID:9367428; wg<l-17> (ectopic) PMID:11784100
- mid (midline): mid<unspecified>
- hh (hedgehog): hh<AC> PMID:12586063; hh<AC> PMID:10428032
- tsh (teashirt): tsh<2757R8> PMID:15936749; tsh<8> PMID:15936749
- ci (cubitus interruptus): ci<Ce-2> PMID:10428032; ci<94> (ectopic) PMID:11784100
- ptc (patched): ptc<9> PMID:9093856
- emc (extra macrochaetae): emc<ip15> PMID:7956831

Identifier: FBbt:00005203
Parent terms: is a denticle row
